# Abnormal Single Cell Response MP:0003463

Organism: Mus musculus
Source: Enrichr library MGI Mammalian Phenotype Level 4 2024
Set type: genes associated with a phenotype
Resource: http://www.informatics.jax.org/

Genes (30):
Adcy8, C1ql1, Cacna1b, Cacna1g, Cacna1i, Clock, Cngb1, Creb1, Drd2, Drd4, Gabrb1, Gjd2, Glra1, Glra2, Grik2, Grin3a, Kcna2, Kcnh3, Kcnn2, Lamb1, Mrgprd, P2rx3, Ptchd1, Scn10a, Scn11a,
Shank3, Slc17a7, Tmem87a, Trpc1, Trpc4
